Downstream signaling events of B Cell Receptor (BCR)
Rattus norvegicus, Reactome, Enrichment Map gene sets

Identifier: R-RNO-1168372.1
Note: members projected from human orthologs

Genes (64):
- Adrm1 (ADRM1 26S proteasome ubiquitin receptor)
- Bcl10 (BCL10, immune signaling adaptor)
- Btrc (beta-transducin repeat containing E3 ubiquitin protein ligase)
- Calm3 (calmodulin 3)
- Card11 (caspase recruitment domain family, member 11)
- Chuk (component of inhibitor of nuclear factor kappa B kinase complex)
- Cul1 (cullin 1)
- Fbxw11 (F-box and WD repeat domain containing 11)
- Fkbp1a (FKBP prolyl isomerase 1A)
- Hras (HRas proto-oncogene, GTPase)
- Ikbkb (inhibitor of nuclear factor kappa B kinase subunit beta)
- Ikbkg (inhibitor of nuclear factor kappa B kinase regulatory subunit gamma)
- Kras (KRAS proto-oncogene, GTPase)
- Malt1 (MALT1 paracaspase)
- Nfatc1 (nuclear factor of activated T-cells 1)
- Nfatc2 (nuclear factor of activated T-cells 2)
- Nfatc3 (nuclear factor of activated T-cells 3)
- Nfkbia (NFKB inhibitor alpha)
- Nfkbib (NFKB inhibitor beta)
- Nfkbie (NFKB inhibitor epsilon)
- Nras (NRAS proto-oncogene, GTPase)
- Ppp3ca (protein phosphatase 3 catalytic subunit alpha)
- Ppp3cb (protein phosphatase 3 catalytic subunit beta)
- Ppp3r1 (protein phosphatase 3, regulatory subunit B, alpha)
- Prkcb (protein kinase C, beta)
- Psma1 (proteasome 20S subunit alpha 1)
- Psma2 (proteasome 20S subunit alpha 2)
- Psma3 (proteasome 20S subunit alpha 3)
- Psma4 (proteasome 20S subunit alpha 4)
- Psma5 (proteasome 20S subunit alpha 5)
- Psma6 (proteasome 20S subunit alpha 6)
- Psma7 (proteasome 20S subunit alpha 7)
- Psmb1 (proteasome 20S subunit beta 1)
- Psmb2 (proteasome 20S subunit beta 2)
- Psmb3 (proteasome 20S subunit beta 3)
- Psmb4 (proteasome 20S subunit beta 4)
- Psmb5 (proteasome 20S subunit beta 5)
- Psmb6 (proteasome 20S subunit beta 6)
- Psmb6l1 (proteasome 20S subunit beta 6 like 1)
- Psmb7 (proteasome 20S subunit beta 7)
- Psmc1 (proteasome 26S subunit, ATPase 1)
- Psmc2 (proteasome 26S subunit, ATPase 2)
- Psmc3 (proteasome 26S subunit, ATPase 3)
- Psmc4 (proteasome 26S subunit, ATPase 4)
- Psmc5 (proteasome 26S subunit, ATPase 5)
- Psmc6 (proteasome 26S subunit, ATPase 6)
- Psmd1 (proteasome 26S subunit, non-ATPase 1)
- Psmd11 (proteasome 26S subunit, non-ATPase 11)
- Psmd12 (proteasome 26S subunit, non-ATPase 12)
- Psmd13 (proteasome 26S subunit, non-ATPase 13)
- Psmd14 (proteasome 26S subunit, non-ATPase 14)
- Psmd2 (proteasome 26S subunit ubiquitin receptor, non-ATPase 2)
- Psmd3 (proteasome 26S subunit, non-ATPase 3)
- Psmd6 (proteasome 26S subunit, non-ATPase 6)
- Psmd7 (proteasome 26S subunit, non-ATPase 7)
- Psmd8 (proteasome 26S subunit, non-ATPase 8)
- Rasgrp1 (RAS guanyl releasing protein 1)
- Rasgrp3 (RAS guanyl releasing protein 3)
- Rela (RELA proto-oncogene, NF-kB subunit)
- Rps27a (ribosomal protein S27a)
- Skp1 (S-phase kinase-associated protein 1)
- Ubb (ubiquitin B)
- Ubbl1 (ubiquitin B like 1)
- Ubc (ubiquitin C)
